Organism: Homo sapiens
Source: Gene Ontology annotations
Aspect: molecular function
Evidence codes: IBA biological aspect of ancestor; IEA electronic annotation; IPI physical interaction; TAS traceable author statement

Genes annotated directly (13):
- BMP2 (bone morphogenetic protein 2): enables, IPI with UniProtKB:Q7TQ32 PMID:16604073; IPI with HJV PMID:18335997; IEA
- BMP4 (bone morphogenetic protein 4): enables, IPI with UniProtKB:Q7TQ32 PMID:16604073; IEA
- DKK1 (dickkopf Wnt signaling pathway inhibitor 1): enables, IPI with LRP5 PMID:11433302; IPI with LRP6 PMID:11433302; IPI with LRP6 PMID:20093360; TAS (part of negative regulation of canonical Wnt signaling pathway; has input LRP6; occurs in plasma membrane) PMID:22988876; 1 more
- DKK2 (dickkopf Wnt signaling pathway inhibitor 2): enables, IBA; IEA
- DKK3 (dickkopf Wnt signaling pathway inhibitor 3): enables, IBA
- DKK4 (dickkopf Wnt signaling pathway inhibitor 4): enables, IBA
- DKKL1 (dickkopf like acrosomal protein 1): enables, IBA
- HFE (homeostatic iron regulator): enables, IPI with HJV PMID:22728873; IPI with RGMA PMID:22728873
- LRRK2 (leucine rich repeat kinase 2): enables, TAS (has input LRP6; part of canonical Wnt signaling pathway; occurs in membrane) PMID:24115276
- NEO1 (neogenin 1): enables, IPI with HJV PMID:18335997
- TFR2 (transferrin receptor 2): enables, IPI with HJV PMID:22728873; IPI with RGMA PMID:22728873
- WNT3A (Wnt family member 3A): enables, IPI with LRP6 PMID:20093360
- WNT9B (Wnt family member 9B): enables, IEA

GO term: co-receptor binding
Binding to a coreceptor. A coreceptor acts in cooperation with a primary receptor to transmit a signal within the cell.
Identifier: GO:0039706
Parent terms: is a protein binding
